Organism: Homo sapiens
Source: Harmonizome dataset HMDB Metabolites of Enzymes
Set type: metabolite
Association: protein-metabolite associations by manual literature curation
Measurement: association by literature curation

Genes (34):
- APOA1 (apolipoprotein A1)
- APOA4 (apolipoprotein A4)
- APOA5 (apolipoprotein A5)
- APOB (apolipoprotein B)
- APOC3 (apolipoprotein C3)
- APOE (apolipoprotein E)
- CD36 (CD36 molecule (CD36 blood group))
- CEL (carboxyl ester lipase)
- CES1 (carboxylesterase 1)
- CETP (cholesteryl ester transfer protein)
- CPT1A (carnitine palmitoyltransferase 1A)
- CPT1B (carnitine palmitoyltransferase 1B)
- CPT2 (carnitine palmitoyltransferase 2)
- DGAT1 (diacylglycerol O-acyltransferase 1)
- DGAT2 (diacylglycerol O-acyltransferase 2)
- LIPA (lipase A, lysosomal acid type)
- LIPC (lipase C, hepatic type)
- LIPE (lipase E, hormone sensitive type)
- LIPF (lipase F, gastric type)
- LIPG (lipase G, endothelial type)
- LPL (lipoprotein lipase)
- MGLL (monoglyceride lipase)
- MOGAT1 (monoacylglycerol O-acyltransferase 1)
- MOGAT2 (monoacylglycerol O-acyltransferase 2)
- MOGAT3 (monoacylglycerol O-acyltransferase 3)
- MTTP (microsomal triglyceride transfer protein)
- P4HB (prolyl 4-hydroxylase subunit beta)
- PLB1 (phospholipase B1)
- PNLIP (pancreatic lipase)
- PNLIPRP1 (pancreatic lipase related protein 1)
- PNLIPRP2 (pancreatic lipase related protein 2 (gene/pseudogene))
- PNPLA3 (patatin like domain 3, 1-acylglycerol-3-phosphate O-acyltransferase)
- PNPLA4 (patatin like domain 4, phospholipase and triacylglycerol lipase)
- SLC27A1 (solute carrier family 27 member 1)

Gene list: TG(24:0/20:2n6/20:4(8Z,11Z,14Z,17Z))
Link: http://www.hmdb.ca/metabolites/HMDB47432
